Organism: Xenopus tropicalis
Source: Gene Ontology annotations
Aspect: molecular function
Evidence codes: IBA biological aspect of ancestor; ISS sequence or structural similarity

Genes annotated directly (4):
- plekha5 (pleckstrin homology domain containing A5): enables, IBA
- sap30l (SAP30-like): enables, ISS
- sestd1 (SEC14 and spectrin domain containing 1): enables, IBA
- veph1 (ventricular zone expressed PH domain containing 1): enables, IBA

GO term: phosphatidylinositol-5-phosphate binding
Binding to phosphatidylinositol-5-phosphate, a derivative of phosphatidylinositol in which the inositol ring is phosphorylated at the 5' position.
Identifier: GO:0010314
Parent terms: is a anion binding; is a phosphatidylinositol phosphate binding
